# Robinow syndrome

Organism: Danio rerio
Source: Alliance of Genome Resources disease annotations
Evidence codes: IEA electronic annotation

A syndrome characterized by mild to moderate short stature due to growth delays after birth, distinctive craniofacial abnormalities, skeletal malformations and genital abnormalities.

Associated genes (2):
- dnaaf4 (dynein axonemal assembly factor 4): implicated via orthology, IEA based on Dnaaf4 (Mmu)
- wnt5a (wingless-type MMTV integration site family, member 5a): implicated via orthology, IEA based on Wnt5a (Mmu)

Further genes annotated to more specific terms (7):
dvl1a dvl1b dvl3a nxn prickle1a prickle1b ror2

Identifier: DOID:0060254
Synonyms: acral dysostosis with facial and genital abnormalities; autosomal dominant Robinow syndrome; fetal face syndrome; mesomelic dwarfism-small genitalia syndrome; Robinow dwarfism; Robinow-Silverman-Smith syndrome
Parent terms: is a autosomal genetic disease; is a syndrome; is a Urogenital Abnormalities; is a Congenital Limb Deformities; is a Dwarfism; is a Craniofacial Abnormalities
Child terms with annotated genes: autosomal recessive Robinow syndrome (3); autosomal dominant Robinow syndrome 2 (2); autosomal dominant Robinow syndrome 1 (1); autosomal dominant Robinow syndrome 3 (1); autosomal recessive Robinow syndrome 2 (1)
